Organism: Homo sapiens
Source: Gene Ontology annotations
Aspect: molecular function
Evidence codes: IBA biological aspect of ancestor; IDA direct assay; IEA electronic annotation; ISS sequence or structural similarity; TAS traceable author statement

Genes annotated directly (3):
- PIKFYVE (phosphoinositide kinase, FYVE-type zinc finger containing): enables, IDA PMID:22621786; ISS; IBA; IEA
- PIP5K1A (phosphatidylinositol-4-phosphate 5-kinase type 1 alpha): enables, TAS
- PIP5K1B (phosphatidylinositol-4-phosphate 5-kinase type 1 beta): enables, TAS

GO term: 1-phosphatidylinositol-5-kinase activity
Catalysis of the reaction: a 1-phosphatidyl-1D-myo-inositol + ATP = a 1-phosphatidyl-1D-myo-inositol 5-phosphate + ADP + H+.
Identifier: GO:0052810
Synonyms: 1-phosphatidylinositol 5-kinase activity
Parent terms: is a phosphatidylinositol kinase activity
